Organism: Homo sapiens
Source: KEA3, NetworKIN library
Content: substrates predicted by NetworKIN

Predicted substrates (12):
AXIN1 AXIN2 CDC25A CSN1S1 CTNNB1 GLI1 GLI2 GLI3 KCNIP3 LRP6 MDM4 PER2

Kinase: CK1alpha2
